renal water homeostasis
Homo sapiens, Harmonizome dataset GO Biological Process Annotations 2015

Renal process involved in the maintenance of an internal steady state of water in the body. (Gene Ontology, GO_0003091)

Link: http://amigo.geneontology.org/amigo/term/GO:0003091
Set type: biological process

Genes (31):
- ADCY1 (adenylate cyclase 1)
- ADCY2 (adenylate cyclase 2)
- ADCY3 (adenylate cyclase 3)
- ADCY4 (adenylate cyclase 4)
- ADCY5 (adenylate cyclase 5)
- ADCY6 (adenylate cyclase 6)
- ADCY7 (adenylate cyclase 7)
- ADCY8 (adenylate cyclase 8)
- ADCY9 (adenylate cyclase 9)
- AQP1 (aquaporin 1 (Colton blood group))
- AQP2 (aquaporin 2)
- AQP3 (aquaporin 3 (Gill blood group))
- AQP4 (aquaporin 4)
- AVP (arginine vasopressin)
- AVPR2 (arginine vasopressin receptor 2)
- CYP11B2 (cytochrome P450 family 11 subfamily B member 2)
- CYP4A11 (cytochrome P450 family 4 subfamily A member 11)
- CYP4F12 (cytochrome P450 family 4 subfamily F member 12)
- CYP4F2 (cytochrome P450 family 4 subfamily F member 2)
- MYO5B (myosin VB)
- PRKACA (protein kinase cAMP-activated catalytic subunit alpha)
- PRKACB (protein kinase cAMP-activated catalytic subunit beta)
- PRKACG (protein kinase cAMP-activated catalytic subunit gamma)
- PRKAR1A (protein kinase cAMP-dependent type I regulatory subunit alpha)
- PRKAR1B (protein kinase cAMP-dependent type I regulatory subunit beta)
- PRKAR2A (protein kinase cAMP-dependent type II regulatory subunit alpha)
- PRKAR2B (protein kinase cAMP-dependent type II regulatory subunit beta)
- RAB11A (RAB11A, member RAS oncogene family)
- RAB11FIP2 (RAB11 family interacting protein 2)
- TFAP2B (transcription factor AP-2 beta)
- WFS1 (wolframin ER transmembrane glycoprotein)
